GO term: anterior visceral endoderm cell migration
Species: Canis lupus familiaris
Database: Gene Ontology annotations
Description: The orderly movement of an anterior visceral endoderm cell from one site to another.
Identifier: GO:1905070
Parent terms: is a cell migration
Aspect: biological process
Evidence codes: IEA electronic annotation

Genes annotated directly (1):
- PRICKLE1 (prickle planar cell polarity protein 1): involved in, IEA
